# Acute myocardial infarction

Organism: Rattus norvegicus
Source: miEAA, MNDR mature

microRNAs (3):
rno-miR-223-3p, rno-miR-208a-3p, rno-miR-214-3p
